microRNA set: positive regulation of apoptotic signaling pathway
Species: Homo sapiens
Database: miEAA, miRPathDB GO Biological process mature

microRNAs (42):
hsa-miR-214-3p, hsa-miR-92a-1-5p, hsa-miR-30a-3p, hsa-miR-491-5p, hsa-miR-200a-3p, hsa-miR-92a-2-5p, hsa-miR-126-3p, hsa-miR-125b-5p, hsa-miR-4763-3p, hsa-miR-141-3p, hsa-miR-429, hsa-miR-27a-3p, hsa-miR-206, hsa-miR-518c-3p, hsa-miR-182-5p, hsa-miR-29a-3p, hsa-miR-146a-5p, hsa-miR-199a-5p, hsa-miR-21-5p, hsa-miR-133b, hsa-miR-221-3p, hsa-miR-200c-3p, hsa-miR-193a-3p, hsa-miR-18a-5p, hsa-miR-27b-3p,
hsa-miR-203a-3p, hsa-miR-9-5p, hsa-miR-892b, hsa-miR-135a-5p, hsa-miR-92a-3p, hsa-miR-205-5p, hsa-miR-128-3p, hsa-miR-1207-5p, hsa-miR-222-3p, hsa-miR-34a-5p, hsa-miR-505-5p, hsa-miR-181b-5p, hsa-miR-29b-3p, hsa-miR-155-3p, hsa-miR-17-5p, hsa-miR-33b-5p, hsa-miR-200b-3p
